Transcription factor: ARID5A (AT-rich interaction domain 5A)
Species: Homo sapiens
Database: ChEA3 tissue library, fibroblast
Content: genes co-expressed with the factor in samples of this tissue

Co-expressed genes (300):
CEBPB, EVA1B, HLA-E, UNC93B1, AEBP1, ZNF358, PDGFRB, RAB3IL1, CDC42EP5, SORBS3, CTDSP1, LY6E, IGFBP4, TWIST2, SRC, ADGRA2, LZTS2, MXRA8, ADAM33, SECTM1, CD81, C1R, ST6GALNAC6, MAN2B1, VASN,
HDAC5, NUCB1, TNFSF12, OSBPL5, JUNB, GRINA, UBXN6, CTSF, TYMP, DPP7, DAB2IP, MRC2, CPZ, HOMER3, FBLN2, SERPING1, FBLN1, PCOLCE, ANGPTL2, SBNO2, ZDHHC1, COL16A1, DAAM2, PLEKHM2, MRGPRF,
MTSS2, ZBTB47, DMPK, TBC1D17, NAGLU, RELB, CD276, COL6A2, FBXW5, PTPRU, GAS1, PRR5, ZNF865, MXRA5, PLEKHA4, EVC, KANK2, MGAT1, CEBPD, PTK7, GHDC, JUND, FMOD, RTN2, CSRNP1,
SNX9, EFEMP2, OAF, GYPC, SELENOM, BOC, CDC42EP1, SDF4, CERCAM, FAM20C, PRELP, TOM1, CLEC11A, PCDHGC3, SCARF2, ARHGEF40, USF2, SOD3, GJD3, C1S, CNOT12, PODN, TMEM250, LAMB2, SYDE1,
CIMAP1B, CD99, PRRX2, GLIS2, TMEM119, CLIP2, CBX7, IDUA, AHRR, LMCD1, PGLS, YPEL3, VEGFB, ZYX, TPCN1, C1RL, IRX2-DT, PLXND1, ANXA11, ADAMTS2, IFIT3, TSC22D4, LTBP3, RBCK1, KCTD11,
TRIP6, CTDSP2, STX5, C1QTNF5, PIP5K1C, RAB11FIP3, TLE5, GEM, RNPEPL1, TNRC18, HES4, GPSM1, LOXL1, COL1A2, ELFN1, EMILIN1, PHETA1, SSBP4, TBKBP1, THBS2, RARA, MOB2, TTC7A, TMEM127, TMEM240,
PDE4A, RELA, PML, TRIM8, C11orf96, CD248, ST3GAL4, NFATC4, TP53I13, HLA-C, MEGF6, GSDMD, TSPAN4, UBALD1, PHC2, PXDC1, ARRDC2, GRN, DENND2B, SLC66A2, MMP2, DAPK3, NFATC1, FKBP8, PHF1,
LRP10, BCL7B, MAPKAPK2, RAI1, SSC5D, HLA-F, KIAA0040, CIC, MASP1, COLEC12, PPP1R9B, SERPINF1, GNB2, PAM, CNTNAP1, UBTD1, SPSB1, IQSEC1, TBC1D9B, BMP1, PLXNC1, FBLN7, ZCCHC24, CTSZ, TNS3,
LRP1, COL1A1, MLLT1, F10, MINK1, CSF1, RFNG, FHIP2B, LRP3, MEIS3, PKIG, MEF2D, SCYL1, ARHGEF25, CORO1B, BAHCC1, CUEDC1, SH3PXD2A, ABR, NAPA, SOCS1, STAT6, CHPF2, TAP1, WDR81,
CYS1, NUMBL, IL1R1, MAFK, RGS3, ELL, H6PD, BCAR1, KDM6B, RIN3, SLC38A10, DNM1, SHFL, ADCY3, COL6A1, WDTC1, TNIP1, EML3, FOXO4, CRTAP, MYO1C, CRAT, MCRIP1, NR1H2, TESK1,
NTN1, APCDD1, EBF4, TRIM47, SFXN3, CTIF, CCL8, GAA, ZBED1, SOCS3, TMEM115, AC234582.1, SH3GL1, TIMP2, PKN1, PLPPR2, ACKR4, NLGN2, MAP2K2, ARAP1, RXRA, PCDHGB7, DNAJB2, CPXM2, ELF1,
ACVRL1, CCL3, ISG15, TNS2, HLA-A, PTMS, IFNB1, STIM1, KIFC3, TEAD3, MLLT6, FAM20A, HLX, HDAC7, SLC39A13, OSR2, CCDC71L, BGN, LRRN4CL, PPDPF, CCL3L3, ACE, CACNA1C, RAB11B, HGS
